# heparan sulfate 2-sulfotransferase activity

Organism: Mus musculus
Source: Gene Ontology annotations
Aspect: molecular function
Evidence codes: IBA biological aspect of ancestor; IDA direct assay; IMP mutant phenotype; ISS sequence or structural similarity

Catalysis of the reaction: 3'-phosphoadenosine 5'-phosphosulfate + heparan sulfate = adenosine 3',5'-bisphosphate + heparan sulfate 2-O-sulfate; results in 2-O-sulfation of iduronic acid residues in heparan sulfate.

Genes annotated directly (1):
- Hs2st1 (heparan sulfate 2-O-sulfotransferase 1): enables, IMP PMID:11457822; IDA (occurs in Golgi apparatus) PMID:15226404; IMP (part of heparan sulfate proteoglycan biosynthetic process) PMID:19889634; ISS; 1 more

Identifier: GO:0004394
Synonyms: heparan sulfate 2-O-sulfotransferase activity; heparan-sulfate 2-O-sulphotransferase activity
Parent terms: is a heparan sulfate sulfotransferase activity
